Disease: Brain abnormalities-severe developmental delay-facial dysmorphism-intellectual disability syndrome due to MEF2C mutation
Species: Homo sapiens
Database: Orphanet rare diseases and associated genes
Identifier: ORPHA:664416
Parent terms: is a Brain abnormalities-severe developmental delay-facial dysmorphism-intellectual disability syndrome

Associated genes (1):
- MEF2C (myocyte enhancer factor 2C): disease-causing germline mutation(s) (loss of function), PMID:23389741
